Relations of Homo sapiens CBFB in curated interaction databases, through Pathway Commons

CBFB interacts with AKAP8L (BioGRID) [PMID 31253590]; AMBRA1 (BioGRID) [PMID 30166453, 31253590]; ANXA1 (BioGRID) [PMID 31253590]; APOBEC3G (BioGRID) [PMID 22190037]; APP (IntAct) [PMID 20195357]; AQP12B (BioGRID) [PMID 33961781]; ARIH1 (BioGRID) [PMID 31253590]; ARIH2 (BioGRID) [PMID 31253590]; ARL6IP6 (IntAct/BioGRID) [PMID 26186194, 28514442]; BAG3 (BioGRID) [PMID 31253590]; BCL11B (BioGRID) [PMID 31253590]; BMI1 (IntAct/BioGRID) [PMID 34316702]; BRD4 (BioGRID) [PMID 32416067]; BTF3 (BioGRID) [PMID 33644029]; C1QBP (BIND) [PMID 15243141]; CBFA2T2 (HPRD) [PMID 9447981]; CBFA2T3 (BioGRID) [PMID 26593974]; CBL (BioGRID) [PMID 36470425]; CEBPZ (IntAct) [PMID 20195357]; CHGB (IntAct/BioGRID/HPRD) [PMID 16169070]; CHRM5 (IntAct/BioGRID) [PMID 28298427]; COL7A1 (IntAct) [PMID 20195357]; COPRS (BioGRID) [PMID 22193545]; CRIP1 (BioGRID) [PMID 26344197]; CTNNB1 (BioGRID) [PMID 27684187].
CBFB interacts with CUL2 (DIP/BioGRID) [PMID 24402281, 31253590]; CUL5 (IntAct/DIP/BioGRID) [PMID 22479405, 23098073, 24390320, 24390335, 24402281, 31253590]; DCAF11 (BioGRID) [PMID 31253590]; DHX36 (IntAct) [PMID 20195357]; DST (IntAct) [PMID 20195357]; DUOXA2 (BioGRID) [PMID 33961781]; ELAVL1 (BioGRID) [PMID 19322201]; ELOB (IntAct/DIP/BioGRID) [PMID 23333304, 24402281, 31253590]; ELOC (IntAct/DIP/BioGRID) [PMID 23333304, 24402281, 31253590]; EMD (BioGRID) [PMID 31253590]; ETS1 (BioGRID) [PMID 31253590]; FBXW12 (BioGRID) [PMID 33961781]; FCN3 (BioGRID) [PMID 33961781]; FOXC1 (BioGRID) [PMID 34551306]; FOXF2 (BioGRID) [PMID 33961781]; G3BP1 (BioGRID) [PMID 26777405]; GALK1 (BioGRID) [PMID 26344197]; GAS7 (IntAct) [PMID 20195357]; GCHFR (IntAct/BioGRID) [PMID 28514442, 33961781]; HAX1 (BioGRID) [PMID 31253590]; HDAC3 (BioGRID) [PMID 31253590]; HLTF (BioGRID) [PMID 31253590]; HNRNPM (BioGRID) [PMID 31253590]; HSPA1A (BioGRID) [PMID 33961781]; HSPA1B (BioGRID) [PMID 33961781].
CBFB interacts with HSPA2 (IntAct/BioGRID) [PMID 34591612]; HSPA4 (IntAct/BioGRID) [PMID 34591612]; HSPA4L (IntAct/BioGRID) [PMID 34591612]; HSPA7 (BioGRID) [PMID 33961781]; HSPBP1 (IntAct/BioGRID) [PMID 31253590, 34591612]; HSPH1 (IntAct/BioGRID) [PMID 34591612]; IKZF1 (BioGRID) [PMID 30760870, 35583604]; IKZF2 (BioGRID) [PMID 31253590]; IKZF3 (BioGRID) [PMID 30760870, 35583604]; INTS13 (IntAct) [PMID 20195357]; JUN (IntAct) [PMID 20195357]; KMT2A (BioGRID) [PMID 22012064]; LHFPL4 (BioGRID) [PMID 33961781]; LRRC32 (BioGRID) [PMID 33961781]; LRRK2 (IntAct) [PMID 31046837]; MAP2 (IntAct) [PMID 20195357]; MECOM (BioGRID) [PMID 23858473]; MYC (IntAct/BioGRID) [PMID 21150319]; MYOD1 (BioGRID) [PMID 20195544]; NCOR1 (BioGRID) [PMID 31253590]; NEDD8 (BioGRID) [PMID 31253590]; NFATC1 (BioGRID) [PMID 27637333]; NIP7 (BioGRID) [PMID 33961781]; NKX2-1 (BioGRID) [PMID 28192407]; NUDCD1 (IntAct) [PMID 29021621].
CBFB interacts with PDCD6IP (BioGRID) [PMID 31253590]; PDIA3 (IntAct) [PMID 20195357]; PHETA1 (BioGRID) [PMID 33961781]; PLEKHA4 (BioGRID) [PMID 31091453]; PML (BioGRID) [PMID 31253590]; PPIA (BioGRID) [PMID 26344197]; PRKACB (IntAct) [PMID 20195357]; RAB2A (IntAct/BioGRID) [PMID 20195357]; RARS1 (IntAct) [PMID 20195357]; RBM14 (BioGRID) [PMID 31253590]; RBM28 (IntAct/BioGRID) [PMID 34591612]; RBX1 (BioGRID) [PMID 31253590]; RIGI (BioGRID) [PMID 32513696]; RNF7 (BioGRID) [PMID 23333304, 31253590]; RP2 (BioGRID) [PMID 33961781]; RPL35 (IntAct) [PMID 20195357]; RUNX1 (BIND/IntAct/DIP/BioGRID/HPRD) [PMID 2845103, 9751710, 10856244, 11276260, 11742995, 14729951 and 15 more]; RUNX2 (IntAct/BioGRID/HPRD) [PMID 12434156, 23333304, 28500134, 31253590, 33961781, 34591612]; RUNX3 (BIND/IntAct/BioGRID/HPRD) [PMID 7622058, 9751710, 15138260, 23333304, 31253590, 32296183 and 1 more]; SEC16A (BioGRID) [PMID 31253590]; SERPINB5 (IntAct/BioGRID) [PMID 26186194, 28514442]; SLC25A32 (IntAct/BioGRID) [PMID 26186194, 28514442]; SLC4A10 (IntAct) [PMID 20195357]; SMPDL3B (BioGRID) [PMID 33961781]; SOD1 (BioGRID) [PMID 26344197].
CBFB interacts with SPARCL1 (IntAct) [PMID 20195357]; SYT1 (IntAct) [PMID 20195357]; TAF4 (BioGRID) [PMID 31253590]; TAS2R41 (IntAct/BioGRID) [PMID 26186194, 28514442]; TCF12 (BioGRID) [PMID 31253590]; TCF7 (BioGRID) [PMID 31253590]; TLE3 (BioGRID) [PMID 37689310]; TRIM28 (BioGRID) [PMID 29955894]; TSC2 (BioGRID) [PMID 31253590]; TUBA4A (BioGRID) [PMID 31253590]; VPS28 (BioGRID) [PMID 33961781]; YTHDF2 (BioGRID) [PMID 31253590]; ZBTB1 (BioGRID) [PMID 31253590].
CBFB is in a complex with COPRS (CORUM) [PMID 22193545]; PRMT5 (CORUM) [PMID 22193545]; RUNX1 (CORUM) [PMID 11276260, 22193545].